Gene set: PMC4441050-supp 29.10.1018 Supplemental Table S3.xlsx-Winter Hypoxia Upregulated-WINTER HYPOXIA UP
Species: Homo sapiens
Database: Enrichr library Rummagene signatures
Study: PMC4441050
Set type: gene sets mined from supplementary tables of open-access papers
Resource: https://rummagene.com/

Labelled up (92):
- VEGFA (vascular endothelial growth factor A)
- KCTD11 (potassium channel tetramerization domain containing 11)
- TFAP2C (transcription factor AP-2 gamma)
- MTX1 (metaxin 1)
- DPM2 (dolichyl-phosphate mannosyltransferase subunit 2, regulatory)
- SLCO1B1 (solute carrier organic anion transporter family member 1B1)
- PFKFB4 (6-phosphofructo-2-kinase/fructose-2,6-biphosphatase 4)
- ANGPTL4 (angiopoietin like 4)
- TPBG (trophoblast glycoprotein)
- COL4A5 (collagen type IV alpha 5 chain)
- METTL22 (methyltransferase 22, Kin17 lysine)
- PTGFRN (prostaglandin F2 receptor inhibitor)
- KRT17 (keratin 17)
- HES2 (hes family bHLH transcription factor 2)
- SLC16A1 (solute carrier family 16 member 1)
- P4HA1 (prolyl 4-hydroxylase subunit alpha 1)
- COXFA4L2 (cytochrome c oxidase hypoxia associated subunit FA4L2)
- LDHA (lactate dehydrogenase A)
- PSMD2 (proteasome 26S subunit ubiquitin receptor, non-ATPase 2)
- PLAU (plasminogen activator, urokinase)
- HILPDA (hypoxia inducible lipid droplet associated)
- PPP4R1 (protein phosphatase 4 regulatory subunit 1)
- MNAT1 (MNAT1 component of CDK activating kinase)
- PGK1 (phosphoglycerate kinase 1)
- NDRG1 (N-myc downstream regulated 1)
- PDZD11 (PDZ domain containing 11)
- TRMT5 (tRNA methyltransferase 5)
- RNPS1 (RNA binding protein with serine rich domain 1)
- NUDT15 (nudix hydrolase 15)
- S100A10 (S100 calcium binding protein A10)
- PPARD (peroxisome proliferator activated receptor delta)
- GMFB (glia maturation factor beta)
- GPN3 (GPN-loop GTPase 3)
- ECE2 (endothelin converting enzyme 2)
- ANKRD9 (ankyrin repeat domain 9)
- VAPB (VAMP associated protein B and C)
- RAN (RAN, member RAS oncogene family)
- CNIH4 (cornichon family member 4)
- SNX24 (sorting nexin 24)
- ANKRD37 (ankyrin repeat domain 37)
- PGAM4 (phosphoglycerate mutase family member 4)
- PSMB7 (proteasome 20S subunit beta 7)
- PSMA7 (proteasome 20S subunit alpha 7)
- CDCA4 (cell division cycle associated 4)
- VEZT (vezatin, adherens junctions transmembrane protein)
- NTMT1 (N-terminal Xaa-Pro-Lys N-methyltransferase 1)
- LDLR (low density lipoprotein receptor)
- RNF24 (ring finger protein 24)
- BMS1 (BMS1 ribosome biogenesis factor)
- CORO1C (coronin 1C)
- PEDS1 (plasmanylethanolamine desaturase 1)
- TUBB4B (tubulin beta 4B class IVb)
- BCAR1 (BCAR1 scaffold protein, Cas family member)
- PLEKHG3 (pleckstrin homology and RhoGEF domain containing G3)
- RUVBL2 (RuvB like AAA ATPase 2)
- TPI1 (triosephosphate isomerase 1)
- HAUS2 (HAUS augmin like complex subunit 2)
- PGAM1 (phosphoglycerate mutase 1)
- BNIP3 (BCL2 interacting protein 3)
- EIF2S1 (eukaryotic translation initiation factor 2 subunit alpha)
- PEDS1-UBE2V1 (PEDS1-UBE2V1 readthrough)
- MRPL14 (mitochondrial ribosomal protein L14)
- SLIRP (SRA stem-loop interacting RNA binding protein)
- IGF2BP2 (insulin like growth factor 2 mRNA binding protein 2)
- ALDOA (aldolase, fructose-bisphosphate A)
- MIF (macrophage migration inhibitory factor)
- ADORA2B (adenosine A2b receptor)
- SLC6A8 (solute carrier family 6 member 8)
- PYGL (glycogen phosphorylase L)
- HOMER1 (homer scaffold protein 1)
- TEAD4 (TEA domain transcription factor 4)
- RHOC (ras homolog family member C)
- MRGBP (MRG domain binding protein)
- PVR (PVR cell adhesion molecule)
- B4GALT2 (beta-1,4-galactosyltransferase 2)
- S100A3 (S100 calcium binding protein A3)
- TMTC3 (transmembrane O-mannosyltransferase targeting cadherins 3)
- SLC2A1 (solute carrier family 2 member 1)
- ANLN (anillin, actin binding protein)
- CA12 (carbonic anhydrase 12)
- SLCO1B3 (solute carrier organic anion transporter family member 1B3)
- XPO5 (exportin 5)
- TPD52L2 (TPD52 like 2)
- NME1 (NME/NM23 nucleoside diphosphate kinase 1)
- PGF (placental growth factor)
- TNS4 (tensin 4)
- TANC2 (tetratricopeptide repeat, ankyrin repeat and coiled-coil containing 2)
- GSS (glutathione synthetase)
- GAPDH (glyceraldehyde-3-phosphate dehydrogenase)
- CA9 (carbonic anhydrase 9)
- CDC50B (cell division cycle 50 P4-ATPase accessory subunit B)
- SLCO1B7 (solute carrier organic anion transporter family member 1B7 (putative))
